# attachment of GPI anchor to protein

Organism: Aspergillus nidulans FGSC A4
Source: Gene Ontology annotations
Aspect: biological process
Evidence codes: IBA biological aspect of ancestor; IEA electronic annotation

A transamidation reaction that results in the cleavage of the polypeptide chain and the concomitant transfer of the GPI anchor to the newly formed carboxy-terminal amino acid of the anchored protein. The cleaved C-terminal contains the C-terminal GPI signal sequence of the newly synthesized polypeptide chain.

Genes annotated directly (1):
- ANIA_10439 (GPI-anchor transamidase subunit GAA1): involved in, IBA

Genes annotated directly: involved in, IBA; IEA (4):
- ANIA_00871 (GPI-anchor transamidase)
- ANIA_03826 (GPI-anchor transamidase subunit GAB1)
- gpi16 (GPI-anchor transamidase subunit GPI16)
- PIG-S (GPI-anchor transamidase GPI17)

Identifier: GO:0016255
Parent terms: is a protein maturation; part of GPI anchored protein biosynthesis
